phosphatidylinositol 3-kinase binding
Homo sapiens, Harmonizome dataset GO Molecular Function Annotations 2015

Interacting selectively and non-covalently with a phosphatidylinositol 3-kinase, any enzyme that catalyzes the addition of a phosphate group to an inositol lipid at the 3' position of the inositol ring. (Gene Ontology, GO_0043548)

Link: http://amigo.geneontology.org/amigo/term/GO:0043548
Set type: molecular function

Genes (24):
HCST INSR PIK3R1 IRS4 JAK2 PIK3AP1 TYRO3 FLT3 INSRR IRS2 IRS1 ATP1A1 PTPN13 AXL DAB2IP IGF1R BECN1 DAB1 PDGFRB FBXL2 FYN PIK3IP1 LCK CORO1A
